# SNRPC

Organism: Homo sapiens
Source: miEAA, miRTarBase mature

microRNAs (8):
hsa-miR-98-5p hsa-let-7a-5p hsa-miR-23b-3p hsa-miR-16-5p hsa-miR-26b-5p hsa-let-7f-5p hsa-miR-877-3p hsa-miR-296-3p
